# mitochondrial translational initiation

Organism: Rattus norvegicus
Source: Gene Ontology annotations
Aspect: biological process
Evidence codes: IBA biological aspect of ancestor

The process preceding formation of the peptide bond between the first two amino acids of a protein in a mitochondrion. This includes the formation of a complex of the ribosome, mRNA, and an initiation complex that contains the first aminoacyl-tRNA.

Genes annotated directly (1):
- Mtif3 (mitochondrial translational initiation factor 3): involved in, IBA

Identifier: GO:0070124
Synonyms: mitochondrial translation initiation
Parent terms: is a translational initiation; part of mitochondrial translation
